# ALX1 (ALX homeobox 1)

Organism: Homo sapiens
Source: ChEA3 tissue library, adipose
Content: genes co-expressed with the factor in samples of this tissue

Co-expressed genes (300):
B4GALNT4, STEAP1B, IGF2BP3, WLS, IL31RA, ZSWIM5P2, MSX2, PFN2, ADAM9, HS2ST1, LAPTM4B, MAGED4B, SCG2, UBFD1, DLX1, DLL3, DAP, GPRIN1, RP11-100G15.7, OPN3, SOX12, DNER, MAGED2, C14orf132, RP11-452G18.2,
GJA3, RP11-740N7.4, ELOVL4, MAGED1, MAGED4, HCN2, TRIM9, EHD3, LHX8, SMKR1, CCDC8, PLIN3, PIK3R2, B3GALNT1, AK5, UBE2Z, MATCAP2, NONO, AP2B1, SQLE, LLGL1, IGF2BP1, PMAIP1, KCNS1, MEX3A,
HMGA2, TRAM2, HPS3, SLC6A15, LAMB1, SERINC2, TMEM263, KDELR2, TUSC3, AHRR, CHN1, ADAMTS14, GOLM1, ARL9, KLHL38, IPO5, PRMT6, GTF2H2C_2, DLX2, TSPAN5, IGF2BP2, S100A5, ABCC4, GANAB, GOT2,
GTF3C4, DZIP1, EXTL2, TRIM36, NT5DC2, SMARCA1, ENDOD1, POLR3G, NKX2-6, TMEM35A, GDF1, DKK2, TRIM62, COL7A1, DPP4, ALG1L6P, CMBL, SEPTIN9, ANPEP, PAQR3, TOX2, FKBP10, STT3A, FBXO16, RNF182,
TTC29, SUMO2P17, GSPT2, NIPSNAP1, SEC61A1, PRRC1, ETV4, SLC39A7, PAMR1, LTBP1, CANT1, LRRC17, IGDCC4, DKK3, FAM81A, FIBIN, ATXN10, RMI2, C10orf55, COL4A5, PCOLCE, CCT6A, RAD54B, PHLDA1, GPR39,
ARMCX2, RHCE, CHST2, NSF, OSTC, ZCCHC3, DDOST, VWDE, FRMD7, SAMD15, ICAM5, CD82, SRPK1, JAM3, PDIA4, ANKRD2, POGLUT2, CFAP53, SND1, SLC4A11, TES, PCDHA2, SALL1, XRN2, THSD4,
RALGPS2, SERP2, RP1-34B20.4, DUSP5P1, CAPRIN1, GPX7, ZNF730, LRP11, HDAC1, MRC2, EFTUD2, S100A3, RIN1, TCTN3, FKBPL, MBTPS2, RP13-608F4.5, ACTG1, GPX8, HNRNPC, LRRC42, ATIC, GMPS, NCS1, TMED7,
SLC35F2, TRIM46, TTC8, TIMM8AP1, SREBF2, VARS1, CHST10, PHLDA2, AC016629.7, COL21A1, RAB13, ZSCAN1, DRC10, FKBP1B, UBQLN2, ALG1L13P, SULT1E1, NAT14, CHEK1, ITGA3, NUDT10, CENPS, FABP3, ZNF214, SCRN1,
ARMC12, RGS9BP, ETV1, MGME1, CCT5, SET, RPS2P46, CUL7, RBM46, CKAP4, FANCF, ZWILCH, HPDL, YKT6, VSTM2L, MEIS3P1, CLDN11, CCDC190, NPM1, AMH, NR0B1, PTDSS1, MAB21L2, MATN3, ZFP69B,
SCARA3, UCN2, KNSTRN, PFKM, ANKRD34A, ATL1, SLC2A12, RPS2P55, CACNG7, MAMSTR, SLC35B2, CDCA7L, PKM, ZNF280A, TARS1, RAB34, PIGW, STEAP3, CNTN5, GPSM1, PRAF2, AFP, SUMF2, CTXN1, HRH1,
G6PD, NAGS, LMAN1, DDB1, PIH1D2, P4HB, CPS1, CCNE1, P3H3, IPO7, MTMR1, NPW, TMEM171, TRPA1, ARCN1, PRKCA, FZD2, TOB2P1, CPNE1, ZIC2, AC011043.2, AC011841.1, PCDHGC3, GDF5, TTYH3,
ECEL1P2, MSANTD3, CDC7, RPL22L1, CDK7, PUDP, NHLH2, ZNF497, OGDHL, COPB2, CBARP, CPNE7, NR2F1, MSANTD4, P3H1, SYNGR3, NRSN2, TMED3, RP1-152L7.5, MTX1LP, CHPF2, IFNWP19, YWHAQ, PPIF, WDHD1
